# Cardinal_vein

Organism: Homo sapiens
Source: Enrichr library Jensen TISSUES
Set type: genes or proteins expressed in a tissue or cell type
Resource: http://tissues.jensenlab.org/

Genes (11):
B4DKV0, CCBE1, CLEC1B, FLT4, LYVE1, NR2F2, PDPN, PROX1, SOX18, SOX7, VEGFC
